Structure: first optic chiasma
Species: Drosophila melanogaster
Database: Alliance of Genome Resources curated wild-type expression
Description: Chiasma lying between the lamina and medulla of the optic lobe (Ito et al., 2014). Axons reverse the anterior-posterior order between the lamina and the medulla, with axons from the anterior lamina cartridges projecting to the posterior medulla columns (Ito et al., 2014).
Identifier: FBbt:00005810
Synonyms: first optic chiasm; OCH1; outer optic chiasm
Parent terms: is a optic chiasma
Child terms with annotated genes: adult outer optic chiasma giant glial cell (4)

Genes expressed here (5):
- Flo1 (Flotillin 1): (adult stage, immunohistochemistry) PMID:16154361
- Flo2 (Flotillin 2): (adult stage, immunohistochemistry) PMID:16154361
- NaCP60E (Na channel protein 60E): (adult stage, immunohistochemistry) PMID:12488978
- nonA (no on or off transient A): (adult stage, immunohistochemistry) PMID:1740687
- Ntan1 (N-terminal amidohydrolase 1): (pupal stage, in situ reporter) PMID:22351615; (larval stage, in situ reporter) PMID:22351615

Further genes annotated to more specific terms (3):
- alrm (astrocytic leucine-rich repeat molecule)
- hoe1 (hoepel1)
- nrv2 (nervana 2)
